Organism: Homo sapiens
Source: Enrichr library Rare Diseases AutoRIF ARCHS4 Predictions
Set type: genes associated with a disease
Resource: https://amp.pharm.mssm.edu/geneshot/

Genes (200):
IER3, SDS, CCL3L3, TRIP10, KMO, RAB5C, IL10, IL15RA, IRF5, PLAUR, GPR84, CTSH, ABCD1, EPOP, BCL3, CD4, ACP2, GRAMD1A, CTSZ, LILRB1, TBXAS1, SIGLEC1, NFKB1, LILRB2, PTPN1,
PIK3AP1, FFAR3, PLEK, CXCL16, RNASE1, TNIP1, GM2A, PKD2L1, CTSA, IFNGR2, FPR3, MGAT1, HLA-DRB1, TNFRSF1B, TYROBP, MMP9, ACOD1, ARHGEF11, C1QB, EHD1, GRINA, SLC2A6, NR1H3, SERPINB2, LITAF,
OSCAR, CD14, CSF1R, CCL3, SIGLEC9, EMILIN2, IL27, LACTB, ACP5, SPHK1, CD40, HCK, NIPAL4, NUCB1, LAP3, C5AR1, FCER1G, APOC1, METRNL, CST3, IL1RN, NPC2, CAPG, TNIP3, HEXB,
ADPRH, LGMN, DRAM1, CCRL2, FCGRT, SPSB1, TNFRSF14, ACSL1, HLA-DPB1, MSC, FLVCR2, TCIRG1, LILRB4, PLEKHM2, C1QC, LGALS9, CD274, STAB1, CH507-9B2.1, C3AR1, LAMP1, CD68, NFKB2, OASL, C1QA,
CXCL8, PLEKHO2, ICAM1, TMEM51, SOD2, LAPTM5, ARHGAP31, SIRPA, ADORA2A, KCNK13, SLCO2B1, CTSD, RASSF4, LY96, FTH1, CTSB, RAB20, RNF19B, CD163, ZC3H12A, SOCS3, TRAF1, AMPD3, CD86, LILRB5,
PSAP, MS4A7, OGFR, CFB, MS4A4A, TSPAN33, TNFSF9, SLAMF7, RAB7B, CEBPB, SLAMF1, MMP19, SBNO2, IL1B, RELB, SLC15A3, AIF1, NEURL3, STX11, SLC43A3, PIK3R5, GRN, CYP27A1, IL10RA, CPVL,
MOB3C, FERMT3, TPP1, MAPKAPK2, UNC93B1, DHX58, SQOR, TICAM1, TLR2, PILRA, CREG1, SLC49A3, IRAK2, LHFPL2, PRKCD, SOCS1, GPR132, TOM1, FUCA1, IFI30, PIM3, SLC43A2, PLA2G7, TMBIM1, CD84,
CMKLR1, GAA, SRC, MYO9B, NFKBIE, XXBAC-BPG116M5.17, MAP3K8, NINJ1, NPL, CCR5, TREM2, PLEKHO1, CCR1, CXCL3, CHMP4B, MAN2B1, TYMP, FOLR2, PFKFB3, CYBA, VSIG4, FTL, INSIG1, TNFAIP2, CTSL

Gene set: Amyloidosis Beta2M
